Relations of Homo sapiens FOXD4L6 in curated interaction databases, through Pathway Commons

FOXD4L6 interacts with AARSD1 (IntAct) [PMID 25036637]; ANKRD28 (IntAct/BioGRID) [PMID 26186194, 28514442, 33961781]; APOE (IntAct) [PMID 32814053]; ARG2 (IntAct) [PMID 32814053]; ATXN3 (IntAct) [PMID 32814053]; BAG1 (IntAct) [PMID 25036637]; CDC42BPG (BioGRID) [PMID 33961781]; CRYBG1 (BioGRID) [PMID 33961781]; CYCS (IntAct) [PMID 32814053]; DCAF7 (BioGRID) [PMID 33961781]; DDI2 (BioGRID) [PMID 33961781]; DDIT4 (IntAct) [PMID 32814053]; DHX32 (BioGRID) [PMID 33961781]; DICER1 (IntAct/BioGRID) [PMID 26186194, 28514442, 33961781]; DYRK1A (BioGRID) [PMID 33961781]; ELAVL4 (IntAct) [PMID 32814053]; FBN2 (IntAct/BioGRID) [PMID 26186194, 28514442, 33961781]; FKBP5 (IntAct) [PMID 25036637]; FKBP6 (IntAct) [PMID 25036637]; FOXD2 (IntAct/BioGRID) [PMID 26186194, 28514442, 33961781]; GGPS1 (IntAct/BioGRID) [PMID 26186194, 28514442, 33961781]; HSF2 (IntAct) [PMID 25036637]; HSP90AA1 (BioGRID) [PMID 22939624]; HSP90AB1 (IntAct) [PMID 22939624]; HSPBAP1 (IntAct/BioGRID) [PMID 26186194, 28514442, 33961781].
FOXD4L6 interacts with HSPD1 (BioGRID) [PMID 33961781]; HTT (IntAct) [PMID 32814053]; ITGB2 (IntAct) [PMID 32814053]; KIAA0232 (IntAct/BioGRID) [PMID 26186194, 28514442, 33961781]; LAMP2 (IntAct) [PMID 32814053]; LDLR (BioGRID) [PMID 33961781]; LRIF1 (IntAct) [PMID 32814053]; LRP1B (IntAct/BioGRID) [PMID 26186194, 28514442, 33961781]; LTBP4 (BioGRID) [PMID 33961781]; MCM3AP (BioGRID) [PMID 33961781]; MDFI (IntAct/BioGRID) [PMID 25416956, 32296183]; NDRG1 (IntAct) [PMID 32814053]; NOTCH1 (BioGRID) [PMID 33961781]; NOTCH2 (BioGRID) [PMID 33961781]; PASK (BioGRID) [PMID 33961781]; PLG (IntAct) [PMID 32814053]; PPP2CA (BioGRID) [PMID 26186194]; PPP2R1A (BioGRID) [PMID 33961781]; PPP2R1B (BioGRID) [PMID 33961781]; PPP2R2A (BioGRID) [PMID 33961781]; PPP2R2D (IntAct/BioGRID) [PMID 26186194, 28514442, 33961781]; PPP6R2 (BioGRID) [PMID 33961781]; PPP6R3 (BioGRID) [PMID 33961781]; PRAME (BioGRID) [PMID 33961781]; PSEN2 (IntAct) [PMID 32814053].
FOXD4L6 interacts with PSME3 (BioGRID) [PMID 33961781]; PSME3IP1 (BioGRID) [PMID 26186194, 33961781]; PSMG3 (BioGRID) [PMID 33961781]; PTGES3L-AARSD1 (IntAct) [PMID 25036637]; RNF31 (BioGRID) [PMID 33961781]; SARDH (BioGRID) [PMID 33961781]; SORL1 (BioGRID) [PMID 33961781]; STEAP1B (IntAct) [PMID 32814053]; STIP1 (IntAct) [PMID 32814053]; STUB1 (IntAct) [PMID 25036637]; TARBP2 (IntAct/BioGRID) [PMID 26186194, 28514442, 33961781]; THNSL1 (IntAct/BioGRID) [PMID 26186194, 28514442, 33961781]; TNFRSF14 (IntAct) [PMID 32814053]; TRIM27 (BioGRID) [PMID 26186194, 33961781]; TUBGCP6 (BioGRID) [PMID 33961781]; USP34 (BioGRID) [PMID 33961781]; WASHC5 (BioGRID) [PMID 33961781]; WDR6 (BioGRID) [PMID 33961781]; ZBTB9 (IntAct/BioGRID) [PMID 26186194, 28514442, 33961781]; ZDHHC17 (IntAct/BioGRID) [PMID 24705354]; ZNF496 (IntAct/BioGRID) [PMID 26186194, 28514442, 33961781].